Organism: Macaca mulatta
Source: Gene Ontology annotations
Aspect: biological process
Evidence codes: IBA biological aspect of ancestor; IEA electronic annotation

Genes annotated directly (3):
- DRD1 (dopamine receptor D1): involved in, IEA; IBA
- GNAL (G protein subunit alpha L): involved in, IBA
- LOC694289: involved in, IBA; IEA

Genes annotated directly: involved in, IEA (4):
- ADCY6 (adenylate cyclase 6)
- DRD3 (dopamine receptor D3)
- DRD5 (dopamine receptor D5)
- PTGER1 (prostaglandin E receptor 1)

GO term: adenylate cyclase-activating dopamine receptor signaling pathway
An adenylate cyclase-activating G protein-coupled receptor signaling pathway initiated by dopamine binding to its receptor, and ending with the regulation of a downstream cellular process.
Identifier: GO:0007191
Synonyms: dopamine receptor, adenylate cyclase activating pathway; dopamine receptor, adenylyl cyclase activating pathway
Parent terms: is a adenylate cyclase-activating G protein-coupled receptor signaling pathway; is a G protein-coupled dopamine receptor signaling pathway
